Compound: remimazolam
Species: Rattus norvegicus
Database: DrugCentral

Targets (6):
- Gabra3 (gamma-aminobutyric acid type A receptor subunit alpha 3): modulator; pEC50 6.04; ion channel
- Gabra1 (gamma-aminobutyric acid type A receptor subunit alpha 1): modulator; pEC50 6.44; ion channel
- Gabra2 (gamma-aminobutyric acid type A receptor subunit alpha 2): modulator; pEC50 6.18; ion channel
- Gabrb2 (gamma-aminobutyric acid type A receptor subunit beta 2): modulator; pEC50 6.04; ion channel
- Gabra5 (gamma-aminobutyric acid type A receptor subunit alpha 5): modulator; pEC50 5.86; ion channel
- Gabrg2 (gamma-aminobutyric acid type A receptor subunit gamma 2): modulator; pEC50 6.04; ion channel
